PMC7659024-Supplemental Table 2.xlsx-Sheet1-GSE47460 Dn
Homo sapiens, Enrichr library Rummagene signatures

Study: PMC7659024, GSE47460
Set type: gene sets mined from supplementary tables of open-access papers
Resource: https://rummagene.com/

Labelled down (167):
ADARB2 EGR4 DHRS2 HPCAL1 CD160 MME PGLYRP1 CYP4B1 MYH2 SEMA6D IL33R CHPT1 KIR2DS5 FMO5 PDGFB GPM6A LMCD1 KIR2DL5A VGLL3 KIR2DL4 SIRPB1 OLFML2A CAV2 ARAP2 RRAS
KIR3DP1 NDRG4 SPRYD7 PCDH12 KIR2DP1 NOTCH4 MMP25 SYN3 STXBP6 AZGP1 NOS2 KIR2DL5B CACNA2D2 CD101 CTNNBIP1 SERPINE1 CDH19 CXCL1 PLLP F11 SLC19A3 FZD5 CAMP KIAA0408 DOCK6
HLX GGT3P CSF3 KIR3DL1 KCNN2 CXCL3 CRTAC1 GGT1 PRLR REPS2 KCNE2 MAGEB1 CASKIN2 ANGPTL7 KIR2DL1 BDNF MAGEB2 PLA1A LRRC19 DAO PPFIBP1 ADRA1B NR0B2 SLCO4C1 RSAD2
CD244 KIR2DS2 CDO1 KLF2 KCNIP1 KIR2DS3 KIR2DL2 IL1A MAGEB4 HBD RGS9 GGT2P CXCL2 CD93 AGER KIR2DL3 FZD8 AFF2 LMTK1 ENTREP2 AJAP1 CXCL9 DUSP2 NEDD4L MYH1
GGTLC3 ITIH2 LONRF3 KIR3DL2 SLC27A6 VEGFC HIF3A GPM6B S100A3 ECHDC3 HBB KIR2DS4 VEGFA PTPRR GUCA2A FOXF1 SCEL DNASE2B GGTLC2 SIRPG ID1 SPRING1 KIR3DL3 NEBL CYP3A5
LGALSL SMAD7 ICAM1 CXCR1 VIPR1 KCNH6 PRPH KIR3DS1 SH3GL2 SEC14L4 GADD45B TEK KIR2DS1 WARS1 MMP19 CDKN2A GGTLC1 BFSP1 BTG2 SLC4A1 SLCO2A1 ITPKC HBEGF NEDD9 CDKN2B
ZDHHC14 EDNRB CEACAM21 SCN1A TCF7L2 OASL CTNND2 DENND3 RXRG GPX3 BHLHE40 FAM107A JUNB DBH LRRC36 FRY COL4A3
